outer dynein arm
Homo sapiens, Gene Ontology annotations

Outer arm structure present on the outer doublet microtubules of ciliary and flagellar axonemes. Outer dynein arms contain 2-3 heavy chains, two or more intermediate chains and a cluster of 4-8 light chains. Inner and outer dynein arms have different functions in the generation of microtubule-based motility.

Identifier: GO:0036157
Synonyms: outer dynein arm complex
Parent terms: is a axonemal dynein complex
Aspect: cellular component
Evidence codes: IBA biological aspect of ancestor; IDA direct assay; IEA electronic annotation; IMP mutant phenotype; ISS sequence or structural similarity

Genes annotated directly (12):
- DNAH9 (dynein axonemal heavy chain 9): part of, IEA
- DNAH5 (dynein axonemal heavy chain 5): part of, IMP PMID:11062149; IMP PMID:11788826; IDA PMID:16627867; IMP PMID:22499950; 2 more
- DNAI1 (dynein axonemal intermediate chain 1): part of, IMP PMID:11231901; IMP PMID:16858015; IBA
- CFAP70 (cilia and flagella associated protein 70): part of, IDA PMID:31621862
- DYNC1I2 (dynein cytoplasmic 1 intermediate chain 2): part of, IEA
- NME8 (NME/NM23 family member 8): part of, IMP PMID:17360648
- ODAD1 (outer dynein arm docking complex subunit 1): part of, IMP PMID:23261303
- DNAH8 (dynein axonemal heavy chain 8): part of, IBA
- DNAAF19 (dynein axonemal assembly factor 19): part of, IEA
- DNAH17 (dynein axonemal heavy chain 17): part of, IDA PMID:31178125
- DNAI2 (dynein axonemal intermediate chain 2): part of, IMP (part of respiratory tract epithelial cell) PMID:18950741; IBA
- DNAL1 (dynein axonemal light chain 1): part of, ISS PMID:15845866
